Organism: Xenopus laevis
Source: Alliance of Genome Resources disease annotations
Evidence codes: IEA electronic annotation

Associated genes (1):
- stat4.L (signal transducer and activator of transcription 4 L homeolog): marker via orthology, IEA based on STAT4 (Hsa)

Disease: Sezary's disease
A form of cutaneous T-cell lymphoma manifested by generalized exfoliative ERYTHRODERMA; PRURITUS; peripheral lymphadenopathy, and abnormal hyperchromatic mononuclear (cerebriform) cells in the skin, LYMPH NODES, and peripheral blood (Sezary cells).
Identifier: DOID:8541
Synonyms: Sezary's lymphoma; Sezary disease; Sezary erythroderma; Sezary Lymphoma; Sezary syndrome
Parent terms: is a primary cutaneous T-cell non-Hodgkin lymphoma
